# spindle assembly

Organism: Danio rerio
Source: FishEnrichr library Phenotype GeneRIF Predicted zscore
Set type: genes predicted for the term from their co-expression with genes already linked to it

Genes (115):
ahctf1 ajuba aspm aurka aurkb axin1 bmb bmp15 brca2 buc ca15b caprin2 cdc25b cdc6 cdh1 cdk2 cdt1 cep72 cfap53 cnot8 cnp ctcf ctnna1 ctnnb2 cyp11a1.1
daw1 dazl ddx27 ddx39ab desi2 dkc1 dnaaf4 dnmt1 drc4 dtl dvl2 elavl1a elavl2 eomesa epcam esco2 ezh2 fbl flii fzd7b gdf3 gspt1l hcfc1a hdac1 hells
hmmr ift56 irag2 jmjd6 kif11 lnx2b med24 mid1ip1l mkks mtrex mylipa nanog ncapd2 ncaph nucleolin nus1 nusap1 ofd1 pak4 pard6gb plk1 porcnl pou5f3 prim1 prmt6
pwp2h rac1a racgap1 rad21a rarab rbmx rbpja ror2 rrm2 ruvbl1 ruvbl2 sae1 sall4 sass6 selenoh slc25a25a slc2a10 slc43a1a smad5 smarca4a smyd5 snai1a snu13b sox11b sox19b
spns1 ssrp1a st14a tbp tdgf1 tjp3 tmprss4a tnpo2a top2a ttk ube2ib uhrf1 unga wdr43 wnt8a
